# negative regulation of epithelial cell differentiation involved in kidney development (GO:2000697)

Organism: Mus musculus
Source: miEAA, GO Annotations indirect mature

microRNAs (5):
- mmu-miR-132-3p
- mmu-miR-204-5p
- mmu-miR-212-3p
- mmu-miR-21a-5p
- mmu-miR-320-3p
